ZBTB48 (zinc finger and BTB domain containing 48)
Homo sapiens, ChEA3 tissue library, retina

Content: genes co-expressed with the factor in samples of this tissue

Co-expressed genes (300):
MUTYH, INTS11, AP4M1, RPS15AP6, NUTM2A, ZNF517, NFYC, ZNF783, AC004893.10, AC121251.1, NUTM2B, MMP17, TSNARE1, CPSF1, NUTM2D, ZBTB17, SPOUT1, DXO, EEF1G, ZNF593, MINDY4, ZNF316, DIS3L2, GLI4, STAG3L1,
MAD2L2, AMBRA1, ALX3, KDM4A, USP19, EEF1B2P7, AC008810.1, AL135745.1, MAF1, METTL27, FAM27B, ARPC4-TTLL3, NUTM2G, GPATCH3, RACK1, CCDC17, PHYKPL, NKD2, RP5-1115A15.2, RP11-211A18.2, ZC3HC1, FAHD2B, AC003080.4, RP11-767L7.1, GS1-124K5.10,
RP11-453E17.3, PHB1P19, RBM4, RPL7A, KNOP1P2, PMS2P1, ZNF212, RP11-767L7.2, AP000662.9, ARMH1, RP11-275F13.3, SMPD2, AC012066.1, RP11-160A9.3, ZNF408, OFD1P17, RP11-731D1.1, C8orf82, ATG4B, RPS8, CICP14, WDR91, POMT1, FAM186B, PHB1P12,
RP1-145M24.1, ZNF496, ZNF239, TATDN1P1, RP11-288K12.1, FGFR4, RP11-451F14.1, RP11-201O14.1, COQ4, ATP8A2P2, RP11-420A21.1, RP11-2J18.1, CYP51A1P3, ARF1P2, SDHAP3, TUT1, BRPF1, AP004289.2, NISCH, CCDC74B, PRSS48, HNRNPA1P68, RPL23AP32, AC104058.1, GPR52,
KRT18P31, GLYCTK, CH17-264B6.4, RP4-591B8.2, NDUFA3P2, COMMD9, RP11-239C9.1, ZNF687, SKIC2, TRIM17, PAOX, RP11-211A18.1, RP11-43P8.2, MRPS6P2, SLC29A2, FAM229A, TTC17, VARS2, LRP5, RHOF, SPDYE17, ZFTRAF1, ZNF652P1, RP11-351O1.4, AC018442.1,
AAAS, HTR2B, TOP1MT, RP11-91P24.1, SPDYE8, PARS2, DPH2, AP004290.1, RP11-312B8.2, HTR1DP1, RP11-815J4.6, RP11-677M14.6, GJA1P1, RP11-201O14.2, RP4-740C4.5, RP11-894J14.5, INTS9, MEN1, AC097721.1, AK3P3, RP11-631M6.3, RP11-8L18.3, THAP3, AP004289.1, RAB42,
SMYD5, RNF32, SUMO2P8, AC007790.4, RP5-849H19.2, EHMT2, FKBP15, RLIMP1, PHC1P1, RP11-473O4.1, GUSBP4, RHPN1, GJB7, WDR5, RPL23AP50, PRPF40B, MYL6P4, NUDT13, RP11-384B12.3, ATP5PDP4, PDHA1P1, HMGB3P9, NFRKB, SUGT1P2, DALRD3,
RP11-117N2.2, HMGB1P35, PTPRF, RP11-274J7.3, DAGLB, HSPA8P15, TAS2R3, ARHGEF19, AC068134.10, KRABD3, RP11-2H8.4, ZSCAN25, MPRIPP1, CTC-498M16.3, WDR70, RP11-17G11.1, RP11-576C12.1, WASH2P, RNF123, CTD-2179L22.1, ZNF16, RPS20P15, PPP1R8P1, SLFNL1, RCC2,
RP11-102M11.1, TMEM52, RP5-966M1.6, PHKG1, ENO4, RP11-330C7.3, ELP6, RP4-809F4.1, RP11-393I2.2, CRIPTOP6, ZFP69B, C1orf159, GUSBP3, SPRN, RP4-635A23.3, AC006014.8, ETF1P2, ATXN7L2, NIT1, RP4-814D15.1, RP11-380G5.3, AC010150.1, RP11-320P11.1, AC097523.3, AMZ1,
RBM19, CIMIP2B, ALKBH4, AC003989.4, CCDC167, RP11-495P10.10, SIRT4, ANAPC10P1, ATP5PBP1, SLC25A6P3, CYREN, CTC-455F18.3, AC021876.4, RP11-95I19.2, CTC-329H14.1, DPH7, RP4-633I8.3, BEND3P3, AC124914.3, AC012358.4, RP11-834C11.7, RP13-1056D16.2, GALT, SRMP2, FCF1P7,
RP4-728D4.3, CDK9, RPS15AP16, RPL32, RPP25L, RPL36AP41, DGAT1, MTMR14, RP11-21M7.2, RP1-283E3.4, OR7E126P, REPIN1, STK25, PRMT1P1, RP11-723O4.6, RP11-603K19.1, KLF17P1, NDUFAB1P1, ELOBP4, RP11-763B22.3, AC079807.3, MST1, LRRC14, VPS72, ADAMTS13,
RP11-355O1.7, HSPE1P13, RPL7P7, RP11-647O20.1, HMGXB3, RP11-767N6.2, SRP72P2, ZFP69, RP11-407P15.1, ZBTB8OSP1, QARS, BAP1, POLR1B, ACAD9, ANKS6, ASTE1, OGFOD1P1, BTF3L4P2, RP11-488L18.3, PIGFP2, RP11-182I10.2, EXOC3, SHOC1, TAS2R19, SNRPGP18
